GO term: membrane fusion
Species: Macaca mulatta
Database: Gene Ontology annotations
Description: The membrane organization process that joins two lipid bilayers to form a single membrane.
Identifier: GO:0061025
Synonyms: cellular membrane fusion
Parent terms: is a membrane organization
Child terms with annotated genes: fusion of virus membrane with host plasma membrane (3); organelle membrane fusion (82)
Aspect: biological process
Evidence codes: IBA biological aspect of ancestor; IEA electronic annotation

Genes annotated directly (1):
- HACE1 (HECT domain and ankyrin repeat containing E3 ubiquitin protein ligase 1): involved in, IBA; IEA

Genes annotated directly: involved in, IEA (23):
STX18 DCSTAMP STX1A USE1 VAMP4 SNAP23 SNAP25 STX16 BNIP1 STX12 GOSR2 STX5 VTI1A STX6 LOC114675575 STX3 STX10 STX2 STX4 SEC22B STX1B STX17 STX7

Genes annotated directly: involved in, IBA (4):
- HUWE1 (HECT, UBA and WWE domain containing E3 ubiquitin protein ligase 1)
- DYSF (dysferlin)
- MYOF (myoferlin)
- USO1 (USO1 vesicle transport factor)

Further genes annotated to more specific terms (66):
TLK1, RUBCNL, MYH10, YIPF5, VPS18, NECTIN2, CAV2, CLTRN, STXBP2, ATL3, VCPIP1, RUFY4, VTI1B, SNCA, VPS33A, STX11, PIP4K2B, VAMP1, CLN3, YIPF4, VPS41, VAMP8, SAMD9, RAB8A, RAB14,
SNAP47, ATL2, ATL1, RAB7B, GOSR1, VAMP2, ATP13A2, ANKFY1, SNAP29, EEA1, RAB20, VAMP7, TMEM175, RAB39A, STX19, SYT7, YKT6, SYT11, VPS39, RAB34, GAS6, TGFBRAP1, VAMP3, VPS16, RUFY1,
SOX30, PRRT2, MYH9, SYT4, TOM1, BET1, C9orf72, VPS8, STXBP1, PIKFYVE, PLEKHM1, PIP4K2A, RAB7A, NKD2, RAB2A, CTSL
